Organism: Mus musculus
Source: TransmiR v3, ChIP-seq

Level 1: binding at a predicted promoter (5):
mmu-mir-8109, mmu-mir-7071, mmu-mir-7666, mmu-mir-101c, mmu-mir-6546

Level 2: binding at a promoter supported by high-throughput data (2):
mmu-mir-186 mmu-mir-1960

Transcription factor: Dpf3 (double PHD fingers 3)
